Organism: Caenorhabditis elegans
Source: Gene Ontology annotations
Aspect: molecular function
Evidence codes: IBA biological aspect of ancestor; IEA electronic annotation

Genes annotated directly (2):
- fat-3 (Delta(6)-fatty-acid desaturase fat-3;Fatty acid desaturase domain-containing protein): enables, IBA
- fat-4 (Delta(5) fatty acid desaturase fat-4): enables, IBA; IEA

Genes annotated directly: enables, IEA (4):
- fat-2 (Delta(12) fatty acid desaturase fat-2;Fatty acid desaturase)
- fat-5 (Delta(9)-fatty-acid desaturase fat-5)
- fat-6 (Delta(9)-fatty-acid desaturase fat-6)
- fat-7 (Delta(9)-fatty-acid desaturase fat-7)

Further genes annotated to more specific terms (4):
daf-36 F33D4.4 tmem-189 ttm-5

GO term: oxidoreductase activity, acting on paired donors, with oxidation of a pair of donors resulting in the reduction of molecular oxygen to two molecules of water
Catalysis of an oxidation-reduction (redox) reaction in which hydrogen or electrons are transferred from each of two donors, and molecular oxygen is reduced to two molecules of water.
Identifier: GO:0016717
Parent terms: is a oxidoreductase activity, acting on paired donors, with incorporation or reduction of molecular oxygen
Child terms with annotated genes: acyl-CoA desaturase activity (6); sphingolipid delta-4 desaturase activity (2); plasmanylethanolamine desaturase activity (1); sterol desaturase activity (1)
